Organism: Gallus gallus
Source: miRDB v6.0
Method: targets predicted by MirTarget, scored from 50 to 100; a score above 80 is most likely real

Predicted targets, score 80 to 90 (31):
- ACSL1 (acyl-CoA synthetase long-chain family member 1)
- ADAM23 (ADAM metallopeptidase domain 23)
- AFF3 (AF4/FMR2 family member 3)
- ANXA8L1 (annexin A8-like 1)
- BRE (brain and reproductive organ-expressed (TNFRSF1A modulator))
- CCNJL (cyclin J-like)
- CHMP1B (charged multivesicular body protein 1B)
- CNTNAP5 (contactin associated protein 5)
- GABRA3 (gamma-aminobutyric acid type A receptor alpha3 subunit)
- GALNT16 (polypeptide N-acetylgalactosaminyltransferase 16)
- GPR12 (G protein-coupled receptor 12)
- GRIA1 (glutamate ionotropic receptor AMPA type subunit 1)
- HDGFRP3 (hepatoma-derived growth factor, related protein 3)
- HIVEP2 (HIVEP zinc finger 2)
- KANSL3 (KAT8 regulatory NSL complex subunit 3)
- KCNA4 (potassium voltage-gated channel subfamily A member 4)
- KCNT2 (potassium sodium-activated channel subfamily T member 2)
- LARP6 (La ribonucleoprotein 6, translational regulator)
- LOC107049024 (protein TsetseEP-like)
- LOC107051846 (uncharacterized LOC107051846)
- MAML3 (mastermind like transcriptional coactivator 3)
- MAPK4 (mitogen-activated protein kinase 4)
- MIEF1 (mitochondrial elongation factor 1)
- PDZK1P1 (PDZ domain containing 1 pseudogene 1)
- RXFP2 (relaxin/insulin-like family peptide receptor 2)
- SACK1F (scaffolding CK1 anchoring protein F)
- SLK (STE20 like kinase)
- SYP (synaptophysin)
- TASOR (transcription activation suppressor)
- TSPAN2 (tetraspanin 2)
- ZBTB43 (zinc finger and BTB domain containing 43)

Predicted targets, score 90 to 100 (9):
- ATP13A5 (ATPase 13A5)
- CLSTN1 (calsyntenin 1)
- HECW2 (HECT, C2 and WW domain containing E3 ubiquitin protein ligase 2)
- LPP (LIM domain containing preferred translocation partner in lipoma)
- MAF (MAF bZIP transcription factor)
- NFXL1 (nuclear transcription factor, X-box binding like 1)
- RAB21 (RAB21, member RAS oncogene family)
- RARRES1 (retinoic acid receptor responder 1)
- SLC35D3 (solute carrier family 35 member D3)

Transcript models since retired from RefSeq, score 80 or more (22):
- XM_015293396
- XM_015289820
- XM_015280730
- XM_015291907
- XM_015291591
- XM_015288717
- XM_015291435
- XM_015284279
- XM_015291913
- XM_015282543
- XM_015291439
- XM_015293756
- XM_015291438
- XM_015289489
- XM_015278535
- XM_015282541
- XM_015293823
- XM_015291440
- XM_015280731
- XM_015291436
- XM_015284199
- XM_015284200

microRNA: gga-miR-7439-5p
